Organism: Mus musculus
Source: MSigDB 2026.2.Mm, Mammalian Phenotype Ontology

Members (31):
Ace2, Adamdec1, Adamts18, Arhgap17, B3gnt6, Chd8, Enpp3, Fam3d, Fem1a, Fgf10, Fndc4, Gatm, Gpr35, Hdac2, Hecw2, Il19, Lmod1, Map3k8, Mir139, Muc2, Nlrp6, Nxn, Rasa1, Rnf20, Sclt1,
Slc44a4, Thra, Tlr5, Tmem132a, Tmem258, Wnt5a

Set: MP_DECREASED_INTESTINE_LENGTH
reduced length of the digestive tube passing from the stomach to the anus, consisting of the small and large intestine divisions
Exact source: MP:0013916
